GO term: regulation of vitamin D receptor signaling pathway
Species: Mus musculus
Database: Gene Ontology annotations
Description: Any process that modulates the frequency, rate or extent of vitamin D receptor signaling pathway activity.
Identifier: GO:0070562
Synonyms: regulation of VDR signaling pathway; regulation of vitamin D receptor signalling pathway
Parent terms: is a regulation of response to nutrient levels; is a regulation of intracellular signal transduction
Regulates: regulates vitamin D receptor signaling pathway
Child terms with annotated genes: negative regulation of vitamin D receptor signaling pathway (2); positive regulation of vitamin D receptor signaling pathway (6)
Aspect: biological process
Evidence codes: IMP mutant phenotype; ISO sequence orthology; ISS sequence or structural similarity

Genes annotated directly (3):
- Med1 (mediator complex subunit 1): acts upstream of or within, IMP PMID:16324150
- Snw1 (SNW domain containing 1): involved in, ISS; ISO
- Trim24 (tripartite motif-containing 24): acts upstream of or within, IMP PMID:18287084

Further genes annotated to more specific terms (7):
Cyp27b1, Kank2, Mn1, Rxra, Rxrb, Snai2, Vdr
